extrinsic component of phagophore assembly site membrane
Mus musculus, Gene Ontology annotations

The component of the phagophore assembly site membrane consisting of gene products and protein complexes that are loosely bound to one of its surfaces, but not integrated into the hydrophobic region.

Identifier: GO:0097632
Synonyms: extrinsic to phagophore assembly site membrane
Parent terms: is a extrinsic component of organelle membrane; part of phagophore assembly site membrane
Aspect: cellular component
Evidence codes: IBA biological aspect of ancestor; IEA electronic annotation; ISO sequence orthology

Genes annotated directly (1):
- Atg14 (autophagy related 14): is active in, IBA | located in, IEA; ISO
